ZNF436 (zinc finger protein 436)
Homo sapiens, DoRothEA, low-confidence levels D and E

Confidence scale: A (highest, curated) to E (lowest, predicted from motifs or co-expression)

Confidence E, negative mode of regulation (440):
PRR7 KCNJ4 TCF3 STH ITGA7 RPL5 INF2 NBEAL2 TSPAN4 PIGT IGSF23 CSF2RB TNFAIP1 SLC4A11 AP2A1 ADGRG1 SPATA20 ECE1 EXOSC5 MYLK PLEKHN1 NCF1 CSNK1G1 APOL6 SEPTIN3
CRK ACOT8 KLC3 ZSCAN25 RASL12 CHI3L1 GM2A SYNGR1 CD81 TMEM125 TSPY1 PARP9 GJA5 SPDEF CTR9 SSH1 FHIP1B CD7 SH2D3A FAM199X LEP RASA4B IL20RB BMP7 SLC26A10P
MGAT5B RASA4 PBLD DAB2IP CYP4B1 MYBBP1A ANKS6 BIN3 FBXO2 CARD11 ANO1 TM4SF18 PTK6 ACVR2B HAPLN2 NUP58 ADGRF3 MFNG CREM TMEM59L CCDC71 NOC2L SYN3 DHH MRPS16
TIFA HPX MED7 DOCK10 TOX2 PTPRS SLC6A20 PLB1 RHBDF1 ZNF579 RUNX1 LCNL1 GPRIN2 AKR1A1 FAM135B FLOT2 CCDC136 PSMF1 EPN2 PLEKHB1 DRD2 TNFRSF13B CSRNP1 SLC13A5 PPP2R2C
MYO7A TOLLIP ZNF428 EIF3I TRAFD1 ZNF543 EVI5L SLA ITIH4 TWIST2 TMEM273 CARD6 GON4L BRI3BP TSPY4 STAB2 ANKRD24 C1orf74 LZTS2 MAPK11 LPAR2 TSPY8 ADAMTSL5 ARHGEF16 TMC8
ZNF225 EPS8L1 KISS1R EYA2 FHOD3 KRT78 TCEA2 LIMK1 FBXO17 FAM78A DHCR24 TLK2 SPINT2 PCSK4 FKBP15 PELI3 GABBR1 LDLRAP1 HOMEZ NCF4 FSCN1 GRB7 RNF34 VWA5A GTF2H4
KDF1 QTGAL UQCR11 EML1 ESAM TNKS LST1 GSTM3 ARMC10 PPARGC1B ABR RIN2 ADCYAP1R1 LCTL NMI SYT11 NUAK2 IQGAP3 ZNF638 RTL10 PCNA PLEKHA7 IFNAR2 ENKD1 PUS3
HLA-DPA1 DYNLL1 ABCC10 SERPINB8 DNAJB7 GALR1 HYAL1 HLA-DPB1 NDUFB10 OVOL1 TMSB4Y SH2D5 ARHGAP33 PORCN PDLIM4 FBXL13 BAIAP2L1 GRAMD4 RHOBTB2 RCHY1 RHBDL1 CACTIN FGFR4 BEAN1 NEURL1
PRKD2 DUSP8 HAGHL GGTLC1 SACK1G ALAS1 TMEM144 EXOC3L4 VILL PKMYT1 ANKRD50 SH2B3 LRRC34 SPOCD1 DTX3L TBC1D21 ZDHHC8 HSPB7 PIM3 NDRG1 RHOF ZNF541 DGKD CTSA PTPRU
TMEM35A TPPP3 GIMAP8 DPF2 SH2D3C CPNE6 SSUH2 GPR153 ABHD6 TMEM200B SRC CRTC1 S100A9 WASHC2C MYO15A TEDC1 CIMAP2 TTYH2 SIK3 RIPOR3 IRF1 PABIR1 AIFM3 KRT80 TRAPPC12
PDGFB NARS2 TBX21 REEP6 PITPNM3 RNF6 GRAMD1A CAMKK1 C3 OR4F6 FBXO44 CTIF CNTRL SREBF1 GTPBP3 GDF15 CREB3L1 OSBP2 TTC39A CYP4F22 HJV ATP2C2 TKT CRYBG2 DOC2A
SIGIRR PAX5 CFI BTN3A2 LRP8 ATPAF1 CMTR2 ARPC5L ALK CCDC78 WFDC5 PRR5 ATP2A3 ERCC1 AKT2 CATSPERG RPL35A TNFSF10 PVALB FUT2 HGFAC LYPD6 KIF7 MAGED1 DUSP10
ITGAX PRKAR1B CCDC88B SEMA4B SLC19A1 CTSW CELF4 KCTD1 SRRM5 PNPLA1 KRT7 CAMSAP3 ASPHD2 PLA2G6 DOK3 MAGOH UNC13A SLC2A1 ATP6V1B1 GMFG GIMAP1 CYTL1 DENND3 PAPSS2 TMLHE
PLK1 FGFRL1 TRRAP NICOL1 TPM4 TMEM265 SCFD1 KIF3C SNTG1 STPG3 IFI16 MTHFSD TMEM40 FRMPD2 ITGAE MCFD2 SLC25A20 DMGDH DHX34 PKP3 AZIN2 BTAF1 VASH2 CELF5 SPATA21
DAO SPTBN4 EFCAB14 DDX11 KLHL17 GGT1 NES FGR LZTS3 PIDD1 MFAP3 ELMOD1 SUN2 SPINT1 FOXH1 UBE2F GGTLC2 ZNF423 FBN3 DEFB115 MLLT6 VSIG10L ZNF142 LYPD5 SMCO4
IL24 MEI1 PTPN3 SMG6 VIPR1 RASAL1 RPA1 PRR22 ATP6V0E2 SIRT6 GFER BHLHE40 ZNF746 LINGO1 TMEM132A SLC5A2 FGD5 METTL18 MMD BCR JUP BEGAIN UNC119B PRMT1 SPTBN5
KY P4HTM SP1 SLC38A10 SARM1 EPN3 OR2H2 TNFRSF18 SMG8 NELFB ARHGEF19 SUSD6 ALDH3B2 DACT3 ALOX5 BTG2 ZNF320 P4HA2 ABTB1 ERCC2 TFCP2L1 LRRC25 NFATC2 GALNT6 S100PBP
GAL3ST1 MYOZ3 SLC25A19 SLC7A10 CAPNS2 CEACAM20 EEIG1 ZNFX1 TSPY3 SYNGR2 NSMF RXRA CALHM3 INIP CERKL
